# Gamma-hydroxybutyric acidaemia_CNS - Brain - Hippocampus (MMHCC)_GSE2866

Organism: Homo sapiens
Source: Harmonizome dataset GEO Signatures of Differentially Expressed Genes for Diseases
Set type: disease perturbation
Association: gene-disease associations by differential expression of gene following disease perturbation
Measurement: gene expression by microarray

Increased expression (300):
MAP3K3, LARS1, PPP2CB, RRAGC, ARL14EP, PSPH, RPUSD4, TMEM205, SEC22B, SLC3A2, POLM, ACOT13, PAK2, UPF3B, SBF2, RAD23B, DNAJC8, SCARB2, RPS5, RAB33B, SRSF10, RAB5C, EEF1D, FAM32A, ALAS1,
NUDCD2, SCAMP1, ASRGL1, PPP1R18, PSMG1, HDLBP, STK40, ZNF362, PNPLA2, TNIP1, DHRSX, YARS1, ZNF688, TM9SF1, HS1BP3, RPAP1, CANT1, PNRC1, CBFA2T2, SNRPD2, KDELR1, SIN3A, METTL8, BAD, MBD2,
MEF2A, COQ3, RPA2, INPP5F, UFD1, NRAS, SLC19A1, FKBP7, SURF1, PON2, GNG12, PSME2, PITHD1, IGBP1, POMGNT1, PNRC2, SNRNP25, MTHFD2, HNRNPH3, NEDD8, PPP6R3, SOX18, SPCS1, TMEM106C, RSL1D1,
SDHAF2, GJB2, ZFP36L1, TPP1, C11orf58, FRAT1, SRP14, MRPL3, RAB11A, MAPK8IP1, RBBP6, AQR, EXOC7, UBE2F, CTSA, TMEM222, NDUFV1, PSMG4, TOP1, CYP4V2, UTP18, VPS4A, DNAJB6, ARL8B, MEF2D,
BCL2L13, ATG4B, CAMK2N2, GALNT2, ATOX1, IPO8, RFC2, PCID2, ATF5, CDC37, PARG, HP, COMMD7, TRAFD1, CYBA, PITPNB, NFXL1, HAUS8, BNIP2, RPL10A, HINT2, TMEM179B, PNP, CERCAM, RAB9A,
GPR162, CPD, PEX5, DPM1, REXO1, STT3B, RXYLT1, SEC24C, LAT, ELOC, AGAP3, DRG1, PITPNA, CD320, INO80C, TMOD3, CDK8, PURB, EIF1AY, NFE2L2, AGTRAP, MMS19, GNB1, ZZZ3, GATM,
FAM50A, RPL7L1, SAMM50, PHF1, POLR2C, IL10RB, EGFR, RPS19, CDC26, ABCA1, GPI, DYNLRB1, ANXA3, MRPL45, WDR45, SF3B2, TGIF1, KRR1, DUSP8, TMEM43, ZMYM4, NCOA1, LAMP2, RAD1, POLR2K,
ZFP36L2, ACP1, NDUFA3, SP1, ESS2, NDUFAF1, COX4I1, STX2, WNK2, H6PD, IKBKG, CTSB, EFL1, UGDH, SERPINB6, USF1, PSMB1, PIH1D1, KIAA0319L, RB1, SEMA6D, BABAM1, NARS1, C1orf174, SUMO3,
TUBB6, TFCP2, RPS27A, SARDH, BAAT, EYA1, FBXO6, WDR81, SMAD5, CEP350, SPATA6, YIPF3, RABGGTB, NFE2L1, ATE1, NAA35, DMAP1, TMUB2, ARL3, ACADL, SLC11A2, CREB3L1, CCT2, CYTH3, GSDME,
GTF3C2, GALR3, NMD3, NOP2, BMAL1, IL6ST, PGM2, UBA3, TXNDC16, EXOSC5, PEX14, S100A6, IFRD2, USP8, SNX12, GTPBP1, PTPRA, TERF2, SLC25A47, IST1, MRPS18A, SARS1, N4BP1, MGAT1, REPS1,
IGF1R, OSMR, CAT, PEBP1, PAIP2B, EPHA3, BCAP29, CTDSP2, GSTZ1, ZFTRAF1, KIF1B, MFHAS1, RPL8, ATP4A, NEDD4L, MGST1, TMEM109, MRPS14, BLZF1, GDF9, SEC11C, DDX47, CSTF2T, PSMD12, HMOX1,
DLK1, RASSF2, USP10, MFAP5, NTPCR, CD74, BAX, XPO7, XPR1, INVS, UBL5, S100PBP, COX16, RAD51AP1, SVIL, PTGES, RANBP10, GET3, IKZF4, TPR, CASP3, MRPL33, PRKAG1, DDIT3, STAT3

Decreased expression (300):
PRDX3, FEZ1, ETHE1, UBE2Z, TP53INP2, SNX3, MRPL43, SMARCA5, CS, COPS3, SEC13, IMPDH2, VEGFB, COPB2, MRPL37, CHGA, ATP2A2, CCT3, MRPS18B, HSP90B1, CPSF2, PGAM1, GAMT, MRPL16, YWHAH,
TEN1, PPTC7, SUDS3, ACO2, SRXN1, EVL, SMPD2, TRAPPC1, TRAPPC4, TEX264, GAPDH, FN1, PSMD13, RBM42, UBE2G1, DPP8, PKM, POLR2M, PSMC2, INTS3, TIMM13, RAB28, HMGCS1, AZIN1, PAPSS1,
TIMM17A, MORF4L2, MIGA2, BZW1, PPA1, DDHD2, TMEM183A, HES2, ATP5F1A, PRDX5, GALNT11, PAQR7, AKR1A1, SENP3, SGK1, NSDHL, HIPK2, PRDX1, IDH1, HSPA8, DOHH, TMEM9B, C6orf136, KPNA1, NFKBIA,
DNAJA3, ERBB3, TSC22D1, SLC35A1, YIPF4, NPC1, TTC33, UQCRQ, MRPL24, CFL1, SAR1A, ABCA2, NCOA5, ELOVL6, SACM1L, CUL3, HIGD2A, LMF1, UBE2V1, SRM, HDAC5, PSMB7, KLF13, ROCK2, EEF2,
KCTD17, WDR43, PRKCSH, TRIM13, UBC, SCAMP3, TIMM8B, WBP1, CEBPZ, MRPL48, TUBB4A, CCT7, PGK1, DHCR7, FBXL3, TUSC2, ACTR1B, IDI1, CYC1, LPAR1, OGDH, ENO2, NDRG1, ATG16L1, PGAP4,
GOLPH3, SEPSECS, CHCHD10, SNU13, PPP3CC, MARCHF5, ANAPC1, UBTF, ERRFI1, SLBP, HSPA4L, TMEM14C, SMYD2, SLC9A8, HTRA1, ZDHHC3, WIZ, PSMC3, SLC35D1, CSNK1G2, RNF5, KANSL2, SNRPD1, LAMP1, OTUD7B,
COX7A2L, ANKRD13C, RHOU, TPT1, REX1BD, HSCB, NUDT16L1, UFC1, PUM2, DNAAF10, LEPROT, PTDSS1, MBP, PEX6, GPS1, SLC25A19, LMTK1, MAP1LC3B, MRPS7, INA, TUBA1A, PLPBP, TMEM176B, TAF11, OSBP,
TMEM70, SPPL3, FXN, USP21, MTA2, NDUFC2, PRKAR1A, SPEF1, B9D1, MRPS25, CLDND1, TMEM68, TXN2, LTBP4, EIF2S1, EGLN2, PHB2, SLC22A23, JOSD2, RGS16, UNC50, PRDX2, UQCR11, EEF1AKMT1, CLDN11,
KGD4, SLC27A4, RSU1, NUDT3, PLP1, RAB11B, RAP1GAP, METTL26, BCL2L2, EIF5, CD47, FBRS, PDK3, AMMECR1L, EIF2B1, CHMP7, OXCT1, TUBA1B, DCTN2, NOP53, CLTB, SDHB, SLC25A44, PTCD2, PSMD7,
ACTG1, NPEPPS, WDR6, APCDD1, SH2B1, MAGED2, VPS37C, PADI2, ZNF653, RPL13A, CPNE1, BRD2, PGLS, CSDE1, HDGF, NONO, SLC61A1, SNX1, PLEKHB2, MAG, CA2, G3BP2, AK1, PLA2G4A, NDUFAF4,
RETREG2, HDHD5, GLG1, ADORA1, ILKAP, UBE2A, DLST, COPS5, OSTC, IMP3, LRIG1, NDUFB2, DESI1, RIC8A, CDH5, GGPS1, GHITM, HNRNPH2, MRPL44, ODC1, OAZ2, RAPGEF4, SLC2A8, COX7A2, MLF2,
DDC, EEF1A1, HACD3, PSMA3, GRAMD2B, NDUFB9, RTN1, HARS1, EDEM3, HAUS6, HDAC2, TBK1, ATP1A2, PTP4A1, TRPV2, SLC39A3, MAP1LC3A, CCDC12, ABHD8, CCT4, FDX1, HNRNPC, TARS2, CAST, PRAF2

Study: GSE2866
Link: http://www.ncbi.nlm.nih.gov/geo/query/acc.cgi?acc=GSE2866
